# ZNF621 (zinc finger protein 621)

Organism: Homo sapiens
Source: DoRothEA, low-confidence levels D and E
Confidence scale: A (highest, curated) to E (lowest, predicted from motifs or co-expression)

Confidence E, positive mode of regulation (311):
AAK1 ABHD18 ACAP2 ADPGK AGAP4 AGAP6 AGK AGO3 AHSA2P ALG10B ALG13 ALMS1 ALS2 ANAPC4 ANGEL2 ANKAR APAF1 ARL10 ATAD2B ATAD5 ATF2 ATG12 ATXN3 AVL9 BAZ2A
BCLAF3 BDP1 BIVM BRD10 BTAF1 C15orf40 C8orf44 CARD8 CCAR1 CCDC14 CCDC174 CCDC57 CCDC93 CCNL2 CCNT2 CEP120 CEP295 CEP57 CEP83 CEP95 CHD2 CIAO1 CLEC2D CNTRL CPSF6
CREBZF CSPP1 CTDSPL2 DCUN1D2 DDHD1 DDX17 DDX39B DELE1 DGKE DICER1 DMTF1 DNAH1 DNAJB14 DNHD1 DOP1A DPY19L3 EDRF1 EFCAB13 ELK4 ENTPD4 EP400P1 ERCC3 ERICH1 EXOC1 EXOSC10
FAM111A FAM241A FAM76B FAR1 FMNL2 FNBP4 FYRD1 GATAD1 GMEB1 GON4L GPATCH2L HECTD4 HMBOX1 HNRNPA1L2 HNRNPH1 HYCC1 HYCC2 IKBKB INO80D INTS6L INVS IRAK4 KCNMB3 KIAA1586 KIN
KLHL3 KNTC1 KRABD5 LATS1 LCOR LETMD1 LGALS8 LMLN LRIG2 LTO1 LYST MAML1 MAPK8 MAPK8IP3 MAU2 MCM3AP MDM4 METTL17 METTL3 MITD1 MMS19 MON2 MOSMO MRE11 MRNIP
MSL3 MTX3 MYSM1 N4BP2L2 NASP NBPF15 NCBP3 NEIL1 NFATC2IP NHLRC2 NHLRC3 NKTR NOM1 NPHP3 NR2C2 ODF2L ODR4 ORMDL1 OTUD3 PAN3 PAXBP1 PCNX2 PHC3 PHF11 PIAS2
PIGG PIK3C2A PKD2 PNN POFUT2 POLI PRP4K PRPF3 PRPF38B PRPF39 PRR3 PSME3IP1 PTAR1 QSER1 R3HCC1L RAB2B RAD51D RBAK RBBP6 RBM25 RBM33 RBM39 RBM41 RBM5 RESF1
REV1 RNPC3 RPAIN RPAP2 RSRP1 RUFY2 S100PBP SECISBP2 SENP5 SETD4 SETD5 SETDB1 SF3B1 SFSWAP SIN3B SLC22A15 SLC24A1 SLC25A13 SLC25A16 SLC30A7 SLC35B3 SLC38A9 SLC4A5 SLC4A8 SLFN12
SLTM SMC5 SMURF2 SNRNP48 SNTB2 SPATA6 SPRED1 SREK1 SRSF11 STAG3 STAT2 STRADA SYCP2 SZT2 TAF1C TASOR2 TCHP TDRD3 TENT4A TEP1 THAP6 THEM4 THOC2 TMOD2 TNRC6A
TNRC6B TOGARAM1 TPP2 TRIM52 TRIM56 TRMT10B TSC1 TTC13 TTC14 TTC17 TTLL3 TYW5 U2AF1 UBE2V1 UBN2 UHRF2 USP48 USP49 USPL1 VPS36 WDR11 WDR73 YTHDC2 ZBTB34 ZBTB37
ZC3H11A ZCCHC8 ZDHHC6 ZFP14 ZFYVE26 ZKSCAN1 ZKSCAN8 ZMYM6 ZNF121 ZNF141 ZNF160 ZNF169 ZNF182 ZNF224 ZNF227 ZNF234 ZNF26 ZNF264 ZNF276 ZNF283 ZNF286A ZNF292 ZNF347 ZNF354B ZNF354C
ZNF37A ZNF383 ZNF397 ZNF417 ZNF43 ZNF431 ZNF432 ZNF445 ZNF449 ZNF451 ZNF506 ZNF528 ZNF529 ZNF546 ZNF558 ZNF587 ZNF600 ZNF605 ZNF652 ZNF655 ZNF662 ZNF678 ZNF700 ZNF708 ZNF721
ZNF736 ZNF75D ZNF761 ZNF765 ZNF783 ZNF791 ZNF808 ZNF81 ZNF841 ZNF850 ZRANB2
